ZNF131 (zinc finger and BTB domain containing 35)
Homo sapiens, ChEA3 tissue library, brain

Content: genes co-expressed with the factor in samples of this tissue

Co-expressed genes (300):
RP13-643D4.1, FAM8A6P, ZNF14, ZNF883, ZNF555, LRIG3, ANGPTL7, LRIF1, RP5-882O7.1, TCF4, TMPOP2, RP11-71H17.1, GALK2, ST6GAL2, NT5C2, CH17-472G23.4, TMPRSS11A, RP11-146B14.1, ZNF41, INHCAP, ZMYM5, RP11-90P5.1, USP3, THAP12P9, KIT,
RP11-38C17.1, NOL11, ZNF431, EYS, B3GAT2, EFTUD2, ZCCHC2, ABHD18, RGPD3, GTSF1, SRSF3, OTUD6B, MRPL30P1, PIAS2, CFAP69, RP11-548K12.6, EIF4EP1, ACSM6, MMS22L, POGLUT1, SLC5A1, HMGB1, AL365202.1, IGHVII-20-3, CTD-2301A4.3,
APOM, EEF1B2P3, IAH1, MRPL42, IRAK1BP1, OR2A9P, CASP14, GOLPH3L, TG, SLX4IP, CYP2D6, ZC3H11D, OCLN, ANKRD10, MTF2, TCAM1P, PHIP, SRRD, FAM186A, ANKK1, ADGB, ZNF716, ACSM2A, CTA-313A17.3, EFHC1,
ARHGAP15, RDH16, NUP155, RP11-749H20.3, NXNL2, TGFBR1, H3-3B, CLK1, HTN1, TPH2, RP11-268I9.1, LCOR, GALR1, AC009302.2, NEURL3, AC008565.1, ALPK1, INO80D, KMT2C, FCRL1, TRDMT1, PRDM7, BMS1P2, ATP13A5, NOX5,
GOLGA6L22, CHD7, WDR70, SPATA6L, CCDC66, RP11-455G16.1, SEC14L6, TOGARAM2, BCL11A, NECTIN4, NFIB, RBBP4P1, KIR3DX1, INTS4P1, LRRC37A7P, ATP5PBP1, COLEC11, AKAP13, PDE6A, TCAF2, HYAL4, CASP2, TMEM40, AP002962.1, RP11-386I23.1,
APPL2, TRNT1, ARRDC3, RP11-359P18.5, FAM151B, CTCFL, RANP2, PATL2, FBXW4P1, RBBP6, BOD1P2, REXO1L1P, SRSF10, ADAM29, SOX11, SH3GL1P1, RP11-15G8.1, ATAD5, AC022182.2, WHAMMP3, TECRL, GPR141, SRSF6, EFCAB3, RP11-153M7.3,
ZNF644, CYP4F8, TIGD1, TDRD9, LY9, TMEM182, RP11-108A14.2, ZNF286A, SYNE2, IKZF3, TEX9, RGPD8, GABPB2, MCOLN3, PRRG4, FOXI3, WNK3, RBL1, RAD52, TARDBP, CEP20, WTAP, SRFBP1, STMN1, EFCAB5,
DCLRE1C, MRPS17P1, CKS2, THRAP3, ZNF814, NCMAP, LRRC74B, GSDMA, SPATA31C1, RANBP17, OR8B7P, RPL21P11, AF228730.13, SUPT16H, ANKRD20A19P, SREK1, RP11-307A17.2, DMRTA2, ADGRF1, PTEN, PIK3CG, DZANK1, NFIA, CEP152, TMEM45B,
OR7D2, CDCA7, TRAPPC3L, CFAP221, C4orf36, SLFN12L, ARID2, ACOT11, MRPS18CP6, GSG1, AKR1B15, LILRB4, KCNK6, HTRA4, MLKL, USHBP1, ZNF518B, TMEM236, ARHGAP30, PARP15, OLA1P3, FOXG1, TCF23, PMS2P1, ANKLE1,
ZNF891, NCF1, RP1-76C18.1, OPHN1, BAG4, GGT6, ADGRE2, TOB1, ASNSD1, ATP8B3, ACOXL, ACTR3BP3, TLK1, POTEC, ANKRD36C, CHMP4C, FANCG, HTR3B, HCAR1, SPN, CYSLTR1, ASTN2, ZNF22, NUDT19, BRIP1,
CTD-2554C21.2, HNF4A, MPPED2, INTS6, RHEX, MIDEAS, ZDHHC13, MLLT10, C1orf167, PINLYP, SUCLG2P4, CENPK, IGHVII-28-2, TRA2A, MDM4, CFTR, SLC35A5, SRGAP1, SCAPER, HERC2P9, CTD-2583A14.9, AC007906.1, NUGGC, GLIPR1L2, H4C15,
HOXB13, PKD1L2, UGT1A1, NASP, ZNF624, MEIOC, CCDC122, UHRF2, AMD1P4, FANCD2, CYP2B7P, CASP10, OR11A1, THOC2, KLRD1, GDF5-AS1, CREB5, FMO5, CIROZ, PTGR2, SLC22A25, RGPD5, LINC02898, NUDT16L2P, DELEC1
